# abnormal enzyme/coenzyme level

Organism: Rattus norvegicus
Source: Rat Genome Database, Mammalian Phenotype annotations

altered level of any enzyme or their cofactors, that act as catalysts to induce chemical changes in other substances

Genes whose perturbation gives this phenotype (1):
- Nr1i2 (nuclear receptor subfamily 1, group I, member 2): PMID:27856527

Further genes annotated to more specific terms (19):
- Il36rn (interleukin 36 receptor antagonist)
- Ren (renin)
- Sod3 (superoxide dismutase 3)
- Dpp4 (dipeptidylpeptidase 4)
- Hsd11b2 (hydroxysteroid 11-beta dehydrogenase 2)
- Lamp2 (lysosome associated membrane protein 2)
- Lrrk2 (leucine-rich repeat kinase 2)
- Gla (galactosidase, alpha)
- P2ry2 (purinergic receptor P2Y2)
- Htr7 (5-hydroxytryptamine receptor 7)
- Gja8 (gap junction protein, alpha 8)
- Il1rl2 (interleukin 1 receptor-like 2)
- Csf1r (colony stimulating factor 1 receptor)
- Rarres2 (retinoic acid receptor responder 2)
- Cp (ceruloplasmin)
- Lepr (leptin receptor)
- Ahr (aryl hydrocarbon receptor)
- Atp7b (ATPase copper transporting beta)
- Dmd (dystrophin)

Identifier: MP:0005319
Parent terms: is a abnormal homeostasis
Child terms with annotated genes: abnormal circulating enzyme level (16); abnormal lactate dehydrogenase level (2); abnormal ceruloplasmin level (1); abnormal glutathione reductase level (1); abnormal superoxide dismutase level (2); increased enzyme/coenzyme level (10); decreased enzyme/coenzyme level (10); abnormal creatine kinase level (2)
